GO term: extrinsic component of presynaptic membrane
Species: Sus scrofa
Database: Gene Ontology annotations
Description: The component of the presynaptic membrane consisting of gene products and protein complexes that are loosely bound to one of its surfaces, but not integrated into the hydrophobic region.
Identifier: GO:0098888
Synonyms: extrinsic component of presynaptic plasma membrane
Parent terms: is a extrinsic component of synaptic membrane; part of presynaptic membrane
Child terms with annotated genes: extrinsic component of presynaptic endocytic zone membrane (2)
Aspect: cellular component
Evidence codes: IBA biological aspect of ancestor; IEA electronic annotation

Genes annotated directly (2):
- C1QA (complement C1q A chain): is active in, IEA
- C1QC (complement C1q C chain): is active in, IBA; IEA

Further genes annotated to more specific terms (2):
- A0A287AA37
- SNAP91 (synaptosome associated protein 91)
